Organism: Danio rerio
Source: FishEnrichr library Phenotype GeneRIF
Set type: genes linked to the term through PubMed papers that mention both

Genes (11):
cfap53, cldn5a, efnb2b, enpp2, ephb4b, foxj1a, gdf3, her12, mustn1a, mustn1b, ndr1

Set: Kupffer's vesicle development
